Organism: Homo sapiens
Source: Harmonizome dataset DepMap CRISPR Gene Dependency
Set type: cell line
Association: gene-cell line associations by sensitivity of cell line to gene knockdown
Measurement: relative cell proliferation

Genes (1050):
PEG10, SIX4, SPACA3, IRF6, PIGP, CCR7, MSH5, ZNF827, DNAAF9, BCAS4, CST3, RIPK4, GJD4, CES4A, AHNAK2, ARHGEF26, SAMD12, ZPBP2, ELF3, CXCL3, FAM20B, ARV1, INSIG1, KRT25, CAV2,
RAB11FIP1, PNMT, CNTNAP5, CCDC125, PCSK2, C12orf60, TCAP, CEP78, SIPA1, SPEF1, C10orf105, CST2, TM4SF18, NHLRC1, KRT28, GPR68, NFIC, RRBP1, BCAS3, PAXX, PHKB, PCIF1, SUSD5, PLCB3, NXNL2,
ZSCAN16, LETMD1, ATP8B1, IL9, SIGLEC6, CPNE1, QDPR, PFKFB1, CDH22, BAAT, PCDHGC4, SPATA13, FAM76B, ELFN1, TKFC, AIF1, GALNTL6, ARL5C, FKBP10, LASP1, SPAST, RHBDL3, WDR90, PRDX5, ZXDB,
PCDHB15, CCNY, ARID1B, KCNH3, KLF9, TMEM259, PCGF2, RAB11FIP4, SLC26A9, RASSF1, P3H4, PCMT1, TNRC6B, LRRC4B, NOCT, TANC1, UMODL1, ARSB, MIEN1, KBTBD6, GGT7, PAFAH1B3, SLCO4A1, CBLN1, CCDC85B,
EMD, TSPAN13, MOK, AFDN, RAB38, ZNF394, OTX1, NUTM2G, OSBP2, STARD3, STK16, CARNS1, PCDHA11, CXCL8, MAP3K1, FIBP, GSDMB, RAP1GAP, IMPA2, STK35, FGFBP1, SLC35E1, SCAF8, S100A16, KRT222,
LZTS3, CXCL14, MTHFS, PCGF5, SETD9, PNRC1, H1-3, ACTRT3, PIGN, CCNJL, LOXL3, TJP1, ERP44, DGKE, RC3H2, CAPN1, TNKS2, CATSPER3, SIGLEC1, CSKMT, GLOD4, NCOR1, MT3, GLI4, IGFBP4,
PDK3, ZNF599, STK3, CCDC7, ZNF260, SNX3, GLRX2, KLRG2, NEGR1, KLF7, ESRP1, FZD8, TMLHE, NAPRT, KRT20, ABCB10, NFIL3, TREX2, WNT7A, TRIM32, SIRT7, ZNF346, PRKCI, FOSL2, F11R,
SMCR8, STT3B, ACAD8, ITPRIPL1, DFFA, ANKRD33, GABARAPL1, ADRA1D, PLXNC1, GALC, HINT3, VEPH1, SERPINF1, ADAP1, WNK3, PRSS37, NINJ1, PRKAB1, LNPEP, SAMD15, AP3D1, VRK3, TMEM25, KRT24, BATF2,
GNPDA2, TM2D1, CFAP100, ZNF106, CDH1, MYO1E, DEDD2, SAP30L, PARD3, GCG, POF1B, L3HYPDH, PFN2, PAPSS1, ARL4C, CAPSL, TMPPE, CABP7, NMRAL1, NLRP6, STMN3, PVRIG, PIGO, TRAPPC9, PSCA,
GRXCR1, PRKCZ, LRRC75A, FNDC3B, OR2H1, PM20D2, PIGM, KLF6, SIK1, ALDH3A2, NMNAT2, STXBP2, ESRP2, ENKD1, CTNNA1, ZNF185, TP73, F3, LRRC10B, PRICKLE1, MUC5B, DRC11, TMEM176B, DYNC1LI2, OR2AG1,
MX1, HNRNPUL1, APOA5, TP53INP2, TRAPPC10, HTR3D, MEOX1, SNAP91, TPP2, CLDN7, ERICH6, PADI3, PDZD11, KCTD21, FAHD2A, HBM, NTAN1, MSTN, MAFA, TMEM89, DENND2A, LGALS7B, SCEL, IDNK, PROCR,
ARMCX2, BMP3, RPS6KA2, CYP3A4, AVP, PCDHA3, MAGEE1, EHBP1L1, SLC6A20, TENM1, KLHL36, SLC2A14, NR2F2, MAP2K2, THAP7, SMO, NAALADL1, KRT4, KPNA7, GNMT, PRKCH, ASTN1, MEX3A, PRODH2, LSM14B,
MYLK2, NCF4, CYP4A11, MACROD1, ZNF311, KLHL11, SLC27A5, VCF2, GON7, TM2D2, HOXC13, XKR7, HDGFL3, C8orf33, LONRF2, SLC19A3, SSTR4, ELL3, DEPDC1B, PARP9, TEC, PACSIN1, ANGPT2, MAG, HDIP1,
SYAP1, TMEM179, CLEC7A, SLC6A7, MADCAM1, DDRGK1, NUDT14, MLXIPL, CHIC2, C19orf47, DDHD1, MAB21L4, TFAP2C, SPSB3, SLC16A7, GAS1, CMTM4, PARD6B, METTL25, PLEKHB2, PGM2, P4HTM, HSPA6, CDKN1A, TRAK2,
SIKE1, BICD2, HNMT, DCHS1, CEBPG, PMCH, PIK3R2, SERTAD4, PITX3, LRRC3C, EHD1, RAB11FIP2, HYAL2, IFNAR1, MYO18A, H1-4, WDR44, KRT26, VGLL1, DNAJC1, ITGA4, TMEM134, SLC29A4, SLC10A3, GYPE,
MAP3K20, EPC1, KLHL32, C2orf69, GPR87, CARD10, HAP1, RCN2, LRATD2, MICU2, MAP3K11, ENTREP2, TMEM186, AEBP1, CHRDL2, GOLGA3, ZP3, RGL2, CHST12, MAST4, C8orf76, TMEM135, GIGYF1, LEPR, SSTR5,
KIFC1, ZNF780B, ADCK2, GRHL2, CLDN22, CEP170B, PPP4R3A, SIMC1, KLK12, C19orf38, C10orf62, CCDC87, PLD1, ARGFX, PHF20, PHF24, TNRC6A, CERT1, FAM89B, ZNF695, VPS4B, RTKN2, VSTM4, SMURF2, TXLNB,
PCDH10, ATXN7L3B, ANKFY1, CRK, RAD21L1, ZSCAN23, TRHDE, MARCHF3, BANK1, EMX1, RAI1, TBC1D10A, MAGEA12, PMM1, CYP2A13, METTL24, ZKSCAN1, BFSP2, PIGS, METTL2A, GPR143, HARBI1, TMEM143, MORC2, MRFAP1L1,
TRIM23, ALKBH5, PAGR1, SLC13A5, OR2Z1, FSCN2, SAC3D1, AKAP3, MMEL1, NGF, RBBP8NL, TNS3, TMEM230, LONRF3, SHISA9, ADAMTSL3, LRFN4, HSPB9, TNFRSF18, PANK2, DNAJC30, CNTN4, COL21A1, SP3, SLC48A1,
GBX2, LRFN5, SLC12A3, CBY3, FMC1, RANGRF, CCDC120, MUC20, LGR5, CUL4B, ADRA1B, BAIAP3, SLC8A1, ATP2B3, TTC39C, CES1, RALGAPA2, TSTD1, TOP1MT, GREB1, CRACR2B, HMOX1, EEF1AKMT4, FRMD8, SCARF2,
AKAP7, TULP1, IL3, PIGY, KLHL20, CYP2B6, SLC11A2, MRTFA, ZNF250, JADE3, DHRS7, STEAP2, ARHGAP29, KLHDC7A, CD248, IFNGR2, ZC2HC1B, LORICRIN, ANP32E, BRK1, SEMA3G, ZNF34, THSD1, EXT1, CD164,
CST6, GLRB, TENT5A, ULK2, SLC10A7, C16orf86, SOWAHD, FOXN3, SEPTIN10, DAND5, DVL1, NOVA1, TARBP2, ARMCX6, DYNC1LI1, SELENON, UBE2E3, BTBD9, GDPD4, HAGH, WFIKKN1, RHOD, PIGA, H1-10, HPS1,
TP53BP2, PRKAR2A, TBX10, PABPC3, CLDN11, TOR1AIP1, NINJ2, BDH1, APOH, CST4, RALY, CDC14B, LRRC47, LIN7B, AFF3, FBN3, CASZ1, ARL4D, ABHD16B, ESCO2, ETHE1, ABL2, HTN1, EREG, ZNF415,
ERBB2, NSUN6, C8G, SCGB1A1, ATPSCKMT, TBC1D32, CYP2S1, JCAD, IL36R, ANXA2R, KDF1, DHX58, UGDH, NUDT16, HOXB9, MYL3, WASHC2A, TUBA1A, MIF, RASGRP1, GOLIM4, CTNND1, TAS1R1, MAGEH1, SERPINA1,
MPZL2, PEX11A, MGME1, MSMP, PHF10, CRB3, SNX32, REN, FBLN7, IRF2BP1, RASA4, ZC3H12A, H3C10, UQCC6, HECW1, LCMT2, ERBB3, FUOM, EN2, CISH, DERL2, WNT9B, SLC8B1, DYNLT2B, TANGO2,
NAP1L2, PTX4, CPLANE2, PRR7, NPB, CNNM3, KNG1, C16orf95, PJA2, ATG4A, NANOS2, VIPR2, PBRM1, ACRBP, CXCR6, DSG2, CTNND2, ZNF658, MGAT2, MB21D2, PTPRM, EVX1, MRGPRX3, MAP6, VCAN,
B2M, SRR, SLC9B2, POLL, HTR1A, ATG14, TMEM165, DPM3, PRDM8, GH2, FFAR2, DBN1, PAQR9, DHRS3, SLC12A4, PIGH, ADO, POLD4, MOAP1, TMEM212, USP38, LRRC4, PRDX2, DCXR, SLC7A14,
VPS26B, PXMP2, ID4, DHRS4, DTX4, APOBEC3H, LRRC27, TMEM215, SLC46A3, LPO, STIM2, CCDC85C, MAST1, ARHGEF5, EAF2, CNIH4, MZF1, WHR1, TGIF1, GPR84, RIMKLB, ANXA8L1, FOXD3, OTULIN, DCAF10,
FAM47C, SOX18, NRROS, ACADL, PRKCD, FAAP20, ACAP1, FOXH1, OR2T2, ATP5MK, VTA1, CAMK2A, PRELID3A, KCTD7, TENT5D, KIAA0930, BBS7, AGO1, PPP5C, TMEM205, LGALS14, DPM2, PIGL, PIGW, GPR135,
DPPA5, ZNF417, PHYKPL, PLAGL2, CAP2, PLPP2, TRPC5, FAM193A, AGPAT4, ZNF444, ARMCX3, HPSE, SACK1C, PSG5, RETREG1, ANKS3, FAN1, KIF27, ZNF292, SCRN3, OR6C74, PLA2G4D, DUSP18, BTBD17, ZNF92,
ZNF648, LAMTOR5, MCCC2, CHD3, GPAA1, NEUROD2, TLR9, VCPKMT, NTN4, CORO6, ANKRD65, UBE4A, UAP1L1, ASB8, DNAH11, UBXN10, EMP3, C6orf118, FST, TMPRSS7, SLC25A28, EDIL3, ZNF397, ACTR3C, GNAQ,
MAP3K2, DNAJB7, NWD1, PIGX, ADAMTS6, ZNF408, KLHL40, ETNK2, PGGHG, SOWAHA, RLN1, SCAND1, PAPPA, KRTCAP3, BRSK2, CCR1, CFAP95, POFUT4, SMURF1, SLC35B2, KDM4E, CYB561, PACS1, PDS5A, XYLT2,
ZNF860, CRX, SMPD1, SLPI, PSG4, CNIH1, OR51B6, TMEM240, STRC, NKX3-2, TXK, DUSP3, NR2F1, HNRNPUL2, PRAMEF12, BCO2, PALMD, UGGT2, TMED6, NAT1, GUCD1, STAT2, SHFL, MANF, RCE1,
RAP1GAP2, ADAM33, UCK1, SYCE2, CHST10, KLHL21, H6PD, IFT81, FCMR, MAP1B, SAMD14, LGALS4, PACC1, TIGD2, ZNF843, SLC9A5, REX1BD, FBXO36, OR56A1, ADAMTS16, ANKRD27, CLGN, RNF149, LRRC32, RAB5A,
RIN1, LRRC34, RPS6KA3, NRARP, B3GNT1, TRIM17, HOXA11, EXOC6B, ZNF211, LPXN, GID4, MPZL1, OR1D5, MT1X, ONECUT2, ANKRD30A, ARRDC4, C3orf38, METTL27, SLC71A2, CDC25B, MTFP1, TRAM2, ZFP36L1, MPV17L,
MEMO1, CTBP2, BRINP2, GBP1, TFF3, SPIN1, CBLC, BSCL2, ECE1, PATJ, PAQR3, EYA3, PKLR, INHBA, DYNLT1, GLYATL3, PHTF1, ARSL, TEAD2, RHBDL1, TSGA13, NPHP1, NXN, THAP10, CALHM2,
MAP4K2, ERBB4, CCKBR, MAN1A2, ZNF266, UBN1, PABPN1L, BARHL2, FSD1, CPT1A, MXD1, C10orf90, ZNF84, POSTN, PPP1R27, NAPSA, CCDC27, TIGIT, IGSF5, HSPA12B, SERPINA3, DLK2, ABCA4, CPZ, FA2H,
PDP2, CPNE3, KIF16B, GDF5, CD33, KALRN, SLC32A1, ACD, NIPAL2, RNF135, METTL26, CISD3, NACC2, CASP9, CPNE5, CTPS2, ZDHHC16, EMILIN3, SULT1C2, BLTP2, JUP, DLK1, PCDHGA5, MEST, KCNC1,
SPINDOC, TMEM260, CCNI2, RITA1, KRTAP4-3, NUDT8, OCEL1, MOCOS, TLE1, CENPB, DGKA, VGLL4, GLO1, TMEM158, CERS2, STRIP2, EID2, CUBN, SYNGAP1, DRAXIN, OR2J2, KIAA1143, SREBF1, MFSD8, GPR157,
THAP6, TRDN, GCNT1, CDH3, TASP1, NDUFS6, PCMTD2, NRBP2, LMF1, BRICD5, ZNF280C, CCR5, MAP1LC3A, GNAI3, PKP4, TTC13, C11orf42, SLC25A39, OR5F1, CTSC, UQCC4, NPHP4, AFAP1, TMOD2, LRP12,
IFT43, HTT, CTAG2, BLOC1S3, CRTAP, GDPGP1, OR10A7, CYP27B1, FGD6, TMEM185B, OR52I1, MCU, PCDHGC3, FLRT2, BCL10, GNB4, DIPK1A, OVGP1, SDR9C7, DPY19L3, TMEM87B, TSNARE1, PCNX3, PPP1R3E, TEKT4,
A2M, FHL1, GRIK5, PCOLCE, PCDHGA10, SLC17A7, VSX1, JAK3, CRH, ZNF181, TOP6BL, CHN1, TOPORS, ATG4D, OSCAR, TMSB10, TTL, SP9, CCIN, PPP2R5C, PLA2G2F, DUSP9, PATL2, KDELR1, ZNF597

Gene list: SNU216
Tubular Stomach Adenocarcinoma cell line (Cancer Dependency Map)
Link: https://depmap.org/portal/cell_line/ACH-000466
